RNA 7-methylguanosine cap binding
Candida dubliniensis CD36, Gene Ontology annotations

Binding to a 7-methylguanosine group added cotranscriptionally to the 5' end of RNA molecules transcribed by polymerase II.

Identifier: GO:0000340
Synonyms: RNA m7G cap binding
Parent terms: is a RNA cap binding
Aspect: molecular function
Evidence codes: IEA electronic annotation

Genes annotated directly (2):
- CD36_52890 (uncharacterized protein): enables, IEA
- CD36_71050 (5'-(N(7)-methyl 5'-triphosphoguanosine)-(mRNA) diphosphatase): enables, IEA
